Organism: Homo sapiens
Source: Rat Genome Database disease ontology annotations
Evidence codes: IAGP association of genotype and phenotype

Genes annotated directly (4):
- TSPEAR (thrombospondin type laminin G domain and EAR repeats): IAGP from ClinVar PMID:24033266
- ATP1A3 (ATPase Na+/K+ transporting subunit alpha 3): IAGP from ClinVar PMID:18675996
- BRF1 (BRF1 general transcription factor IIIB subunit): IAGP from ClinVar; IAGP from ClinVar PMID:25561519
- DLX3 (distal-less homeobox 3): IAGP from ClinVar; IAGP from ClinVar PMID:25741868

Further genes annotated to more specific terms (1):
- KIF4A (kinesin family member 4A)

Disease: Taurodontism
Identifier: DOID:9003098
Synonyms: Bull teeth; Large pulp chambers, in the molars
Parent terms: is a Tooth Abnormalities
Child terms with annotated genes: Taurodontism, Microdontia, and Dens Invaginatus (1)
